# type 1 diabetes mellitus 2

Organism: Xenopus laevis
Source: Alliance of Genome Resources disease annotations
Evidence codes: IEA electronic annotation

A type 1 diabetes mellitus that has material basis in autosomal dominant inheritance of mutation of the INS gene on chromosome 11p15.5.

Associated genes (2):
- ins.L (insulin L homeolog): implicated via orthology, IEA based on INS (Hsa)
- ins.S (insulin S homeolog): implicated via orthology, IEA based on INS (Hsa)

Identifier: DOID:0110741
Synonyms: IDDM2; insulin-dependent diabetes mellitus 2; T1D2
Parent terms: is a autosomal dominant disease; is a inherited metabolic disorder; is a type 1 diabetes mellitus
